microRNA set: apoptotic cell clearance (GO:0043277)
Species: Rattus norvegicus
Database: miEAA, GO Annotations indirect mature

microRNAs (3):
- rno-miR-141-3p
- rno-miR-181a-5p
- rno-miR-218a-5p
